Organism: Gallus gallus
Source: miRDB v6.0
Method: targets predicted by MirTarget, scored from 50 to 100; a score above 80 is most likely real

Predicted targets, score 80 to 90 (61):
- ARID4A (AT-rich interaction domain 4A)
- MTERF2 (mitochondrial transcription termination factor 2)
- RAP1B (RAP1B, member of RAS oncogene family)
- SUPT7L (SPT7-like STAGA complex gamma subunit)
- PSTPIP2 (proline-serine-threonine phosphatase interacting protein 2)
- CLNK (cytokine dependent hematopoietic cell linker)
- LOC772017 (kelch repeat-containing protein 2-like)
- SCARI82 (scavenger receptor class I member 82)
- KCNAB2 (potassium voltage-gated channel subfamily A regulatory beta subunit 2)
- CCDC85C (coiled-coil domain containing 85C)
- PHF20L1 (PHD finger protein 20 like 1)
- GNAO1 (G protein subunit alpha o1)
- SCNN1D (sodium channel epithelial 1 delta subunit)
- HS3ST3A1 (heparan sulfate-glucosamine 3-sulfotransferase 3B1)
- CMC1 (C-X9-C motif containing 1)
- MND1 (meiotic nuclear divisions 1)
- VCAM1 (vascular cell adhesion molecule 1)
- C1QTNF6 (C1q and TNF related 6)
- SSBP2 (single stranded DNA binding protein 2)
- CENPQ (centromere protein Q)
- HIST1H2B5L (histone cluster 1, H2B-V-like (similar to human histone cluster 1, class H2B genes))
- TCF20 (transcription factor 20)
- FHL5 (four and a half LIM domains 5)
- TPRA1 (transmembrane protein adipocyte associated 1)
- CMTM7 (CKLF like MARVEL transmembrane domain containing 7)
- BACH1 (BTB domain and CNC homolog 1)
- TLR7 (toll like receptor 7)
- LOC420107 (paramyosin-like)
- ATP8A1 (ATPase phospholipid transporting 8A1)
- MKL1 (megakaryoblastic leukemia (translocation) 1)
- SIN3B (SIN3 transcription regulator family member B)
- TNFRSF19 (TNF receptor superfamily member 19)
- ARK2N (arkadia (RNF111) N-terminal like PKA signaling regulator 2N)
- MYLK (myosin light chain kinase)
- GPALPP1 (GPALPP motifs containing 1)
- PPP4R3A (protein phosphatase 4 regulatory subunit 3A)
- HRH2 (histamine receptor H2)
- PFN2 (profilin 2)
- SURF4 (surfeit 4)
- ADD1 (adducin 1)
- GALE (UDP-galactose-4-epimerase)
- RCN1 (reticulocalbin 1)
- SETD5 (SET domain containing 5)
- AUH (AU RNA binding methylglutaconyl-CoA hydratase)
- LIPA (lipase A, lysosomal acid type)
- XKR6 (XK related 6)
- RAPGEF2 (Rap guanine nucleotide exchange factor 2)
- NAA50 (N(alpha)-acetyltransferase 50, NatE catalytic subunit)
- DNAJC30 (DnaJ heat shock protein family (Hsp40) member C30)
- CNOT8 (CCR4-NOT transcription complex subunit 8)
- ENPP6 (ectonucleotide pyrophosphatase/phosphodiesterase 6)
- IL1RAPL2 (interleukin 1 receptor accessory protein like 2)
- MCRS1 (microspherule protein 1)
- NDUFA10 (NADH:ubiquinone oxidoreductase subunit A10)
- ACSL1 (acyl-CoA synthetase long-chain family member 1)
- BIVM (basic, immunoglobulin-like variable motif containing)
- PRDM15 (PR/SET domain 15)
- DGKG (diacylglycerol kinase gamma)
- NARF (nuclear prelamin A recognition factor)
- PLAGL2 (PLAG1 like zinc finger 2)
- CHMP6 (charged multivesicular body protein 6)

Predicted targets, score 90 to 100 (38):
ADGRL3 B4GALT6 CALN1 CARMIL1 CDV3 CMTR1 CNOT2 CSTB DAB2IP DCX EIF2B3 EPS8 FAM219A FAM76B GABRG1 H6PD HNMT LOC769000 LSM11 MAPK4 NR4A1 PALM PHF21A PPM1E PRC1
PREX1 RAD23B RAD51B SEC61A1 SLC30A7 SLC39A13 SLC6A6 SNX10 SP4 SS18L1 SZRD1 TSHZ1 ZNF346

Transcript models since retired from RefSeq, score 80 or more (49):
XM_015278639 XM_015282469 XM_004939641 XM_015296458 XM_015279837 XM_015291907 XM_015292118 XM_015293097 XM_015287720 XM_004936519 XM_015290295 XM_015302343 XM_015278478 XM_015276772 XM_421333 XM_015291913 XM_004937688 XM_015295900 XM_426190 XM_015287016 XM_015293332 XM_015291850 XM_015287013 XM_015293770 XM_015290462
XM_015290241 XM_419593 XM_015298163 XM_015284703 XM_015296899 XM_015289726 XM_015284376 XM_015293090 XM_015285134 XM_015280091 XM_015282470 XM_015285473 XM_015285476 XM_004939071 XM_015292154 XM_015283456 XM_015291385 XM_004937687 XM_015288982 XM_421472 XM_015275621 XM_003641852 XM_015298703 XM_004939343

microRNA: gga-miR-6649-3p
